Organism: Homo sapiens
Source: DisGeNET, all sources
Class: Organism Attribute

Score 0.1 to 0.3 (1903):
AOC1, ABR, ASIC2, ACTN4, ACTN3, ACY1, ACYP2, ADAR, ADARB2, ADCY3, ADCY5, ADCY9, ADRB1, ACAN, AGXT, AHCY, AKT1, ALCAM, ALDH2, AMD1, ANK3, ANPEP, APC, APOC1P1, AQP1,
ABCC6, ARNT, BMAL1, ARSB, ARSL, ASTN1, ZFHX3, RERE, ATP1B2, ATP2B2, ATP5MC2, ATP7A, KIF1A, BCKDHA, BCKDHB, CCND1, BCL2L2, BCL6, BCL7A, BCL9, CFB, BLM, BMP3, BMPR1A, BMPR2,
BNIP3L, BOK, DST, C5, C9, MPPED2, CACNA1D, CACNA1E, CALCR, CAPZA1, CAPZB, CARS1, CAV2, RUNX2, RUNX1, RUNX3, SERPINH1, CCND2, CCNE1, CCT6A, CD36, CD79B, CDK11B, CDC42, CDH6,
CDH11, CDH15, CDK6, CDKN1A, CDKN1B, CETP, CHAD, CMKLR1, COL1A2, COL2A1, COL5A2, COL6A1, COL6A2, COL9A2, COL11A1, COL11A2, COL15A1, COL16A1, COPB1, SLC31A1, CPD, CPE, CPN1, CPN2, CPS1,
CRIP1, CRK, CS, CSF1R, CSHL1, CSTF3, CTBP2, CTNNB1, CTPS1, CUX1, CYLD, CYP1B1, CYP11A1, CYP19A1, CYP21A2, DAB2, DAP, DAZL, DCC, ECI1, AKR1C2, DDX6, DHCR24, CYB5R3, DNM1,
DYNC1I1, DNM2, DNMT1, DNMT3A, DOCK3, DOK1, DPEP1, DPYSL2, DSCAM, DTNB, DUSP1, E2F1, EBF1, ECE1, LPAR1, EDNRB, PHC1, PHC2, CELSR2, MEGF9, ELF1, ELN, EPB41L1, EPB41L2, ERBB4,
EYA4, ERG, ESR1, ESR2, ETV4, ETV6, MECOM, EXT1, EXTL3, EYA1, EZH1, FANCC, ACSL3, BPTF, FBN1, FBN2, EFEMP1, FER, FGF1, FGFR1, FGFR3, FGFR4, FHL2, FKBP5, FOXJ1,
FOXM1, FOXD2, FOXS1, FOXO3, FLI1, FLNB, FNTB, FOLH1, FOSL2, MTOR, FRZB, NR5A2, GABBR1, GABRG1, GALR1, GALNS, GARS1, GCK, GCKR, GHR, GHSR, GLDC, GLI2, GLI3, GMDS,
GML, GNA12, GNAI2, GNAS, GNG5, GNG7, GPD2, GRK5, GRB2, GRB10, RAPGEF1, GRID1, GUCY1B2, GUSB, H2BC5, HDLBP, HEXB, HGFAC, NRG1, HIP1, HIVEP2, HLA-B, HLA-DPB2, HLA-L, HMGA1,
HNRNPK, HOXA11, HPD, HPN, PRMT1, HSPG2, FOXN2, TNC, ICAM1, ID4, IGF1, IGF1R, IGF2R, IGFBP3, IHH, IL6ST, IL11, IL11RA, IL16, FOXK2, ILF3, IMPA2, INPP5B, INSR, IRF5,
ITGA9, ITGB5, ITGB7, ITGB8, ITIH3, ITPK1, ITPR1, ITPR3, JAK1, JAK2, JARID2, JUP, KCNB1, KCNJ12, KCNJ16, KCNMA1, KCNN4, KCNQ1, KIF3C, TNPO1, AFF3, LAMA2, LAMC1, LDHB, LECT2,
FADS1, LMNA, LMO1, LMO7, LMX1A, LOXL1, LOXL2, LPL, LPP, LRP1, LSP1, LTBP1, LTBP2, LUM, SMAD3, SMAD6, SMAD9, MAP2, MARK3, MATN3, MAX, MBNL1, MCC, ADAM11, MEF2D,
MAP3K3, MEOX2, MFAP2, MGAT1, MGMT, MIPEP, MKLN1, KMT2A, MLLT1, MMP14, MNAT1, MOCS1, MOV10, ABCC1, MYO1F, MUSK, MXI1, MYBL1, MYBL2, MYH9, MYO7A, MYO9A, MYO9B, MYOG, MYT1,
NBL1, NUCLEOLIN, NEDD4, SEPTIN2, NF1, NFATC1, NFATC2, NFIA, NFATC4, NFIC, NFKBIL1, NGFR, NME2, NOS3, NPM1, NPM1P2, NPPC, NPR2, NPR3, ROR2, DDR2, NUCB2, NUMA1, OGDH, SIX6,
PA2G4, PCSK6, PAH, SERPINE1, PAM, PAPPA, PAX1, PAX9, PCCB, SERPINA5, PCSK1, PCSK5, CDK17, PDE2A, PDE3A, PDE3B, PDE4B, PDE4D, PDE6A, PDE6D, PDE8A, ENPP1, ENPP2, PEPD, PFKFB2,
PFKFB4, VIT, PGA5, PGK1, ABCB1, SERPINA1, SERPINE2, PIGC, PIGF, PIK3C2A, PIM1, PIK3R1, PIP4K2A, PKD1, PLAG1, PLCL1, PLCG1, PLEC, PLOD2, PML, PRRX1, POLG, POLR2B, POU5F1, PPARA,
PPARD, PPL, PPM1B, PPP1CA, PPP2CA, PPP2R2A, PPP2R5A, PPP2R5E, PRCC, PRIM1, PRKACA, PRKAR1B, PRKAR2A, PRKCA, PRKCE, PKN2, PRKCZ, PRKG1, PRKG2, MAP2K2, MAP2K6, THAP12, PRODH, PSMC3, PSMD2,
PSMD13, PTCH1, PTHLH, PTH1R, PTPN9, PTPN14, PTPRF, PTPRG, PTPRJ, PTPRR, PTPRZ1, PVT1, RAD9A, RAD51B, RAF1, RAP1B, RARB, RASA2, RBBP6, RBL1, RBL2, RBMS1, REST, RFC1, RGS3,
RGS12, RLF, RORA, RORB, RPE, RPL5, RRBP1, RREB1, RSU1, RTN1, RXRA, RYK, ACSM3, ATXN2, SCN4A, SELENOP, SFRP4, SH3BGR, ITSN1, SH3GL1, SH3GL3, FBXW4, SIAH1, ST3GAL4, ST8SIA1,
SIM2, SKI, SKP2, SLC1A7, SLC6A4, SLC8A3, SLC22A3, SLIT3, SMARCA4, SNAI1, SNRNP70, SNTA1, SON, SOX5, SP3, SPARC, SPG7, SPR, SPTBN1, SRPK2, DENND2B, STAT1, STAT2, STAT6, STAU1,
STK4, STK10, STX4, ABCC8, VAMP1, TACR3, TAF4, TAF5, TAF11, TBCA, TBCE, TBX15, TBXAS1, ELOB, TCF4, TBX3, TCF7L2, TEAD1, TGFB2, TGFB3, TGFBR3, TGM1, TH, THBS2, THRB,
KLF10, TIA1, TLE1, TLE3, TNNT1, TNS1, TNXB, TOP1, TRPS1, TSC2, TTC3, TXN, UBC, UBE2D2, COL14A1, VIL1, VRK2, ZAN, NSD2, WNT5A, WNT6, WNT7A, WNT9A, XPC, XRCC1,
YWHAE, ZKSCAN1, ZNF70, ZNF76, ZNF142, ZNF143, LUZP1, EVI5, PXDN, USP7, SLBP, PRRC2A, MAFK, BRD3, CUBN, ADAM12, PTP4A2, MLF2, SSPN, HMGA2, PABPN1, SF3A2, ELL, SYMPK, GDF5,
SYN3, ARID1A, DYSF, AXIN1, AXIN2, H2BC7, H2BC6, MAD1L1, PIP4K2B, PLA2G6, RPS9P1, CMAHP, LTBP4, STK24, DOC2A, SUPT3H, FKBP6, SORBS2, RGS5, MAP4K3, ELP1, CPZ, AP3B1, CDC14B, CDC14A,
CDK10, PDLIM4, PLPP3, STC2, PSMG1, HSD17B6, SKAP1, KCNK5, NCOA1, EIF4G3, DGAT1, EED, CRADD, CDS2, RIOK3, DLK1, FBP2, PEX11A, SUCLG2, FGF18, IQGAP1, SOCS2, DLEU2, PROZ, PER2,
CDC16, TAX1BP1, CPNE3, CACNA1H, HERC1, FUBP3, AP3D1, P4HA2, LIMD1, HIP1R, DOK2, PSTPIP1, SART1, TBX18, USP14, USP10, USP8, SLC16A6, KCNQ4, SLC28A1, PCSK7, COX7A2L, DCLK1, LRRFIP2, DLGAP1,
DLG5, CCPG1, PDLIM7, TRIP11, TRIP10, NDST3, NRXN3, ZFYVE9, HS6ST1, NMT2, ZRANB2, FADS2, MAP4K4, EIF2AK3, GGPS1, CHST3, EIF4E2, ROCK2, STX8, PGS1, ADAMTS3, ADAMTS2, NPEPPS, SCAMP1, BAG3,
CHD1L, H6PD, GTF2IRD1, GOSR2, CLOCK, SPAG6, BABAM2, RBM39, CREB5, IER2, NCOR2, LMTK1, FEZ2, SH3PXD2A, RALGPS1, TTLL4, ZNF516, PDE4DIP, SAFB2, FAM53B, DEPDC5, VGLL4, CROCC, TRAM2, ST18,
DCAF1, HDAC9, USP34, ARHGAP32, ZNF536, TOX, TBC1D5, PIEZO1, DHX38, DAZAP2, CTIF, ARHGEF11, RGP1, ZBTB24, ELMO1, TLK1, ZC3H11A, DDX46, SMG7, SNAP91, FAM20B, GFPT2, SLC23A2, NUP153, THOC1,
AKT3, NR2E3, PDCD6, BCL2L11, SH2B3, HMGXB4, ABCF2, SCAMP2, ATP9A, UST, FRY, TOB1, RBM6, MPHOSPH6, PATJ, CTDSPL, GPHN, SLC17A2, GLYAT, DENND4A, STAG1, CWC27, DLEU1, IKZF1, WARS2,
HMG20B, ANAPC10, DLC1, ST3GAL6, RAPGEF3, SPON1, N4BP2L2, TAB1, ZBTB18, EIF3M, FBLN5, DEAF1, IPO8, PITRM1, UBD, PROCR, SMC2, SLCO1B1, CDC42EP3, ARID3B, PDPN, IGF2BP3, IGF2BP2, CELF1, TSBP1,
RRH, POLD3, RAI1, MAP3K2, VAMP5, ZNF460, SEPTIN9, SDCCAG8, FRS2, PDE10A, HCP5, TSPAN9, MTMR11, SPIN1, LMAN2, MLLT11, TMED10, KCNQ1OT1, METAP2, SLC27A3, TLK2, KDELR2, ATF7, RBPMS, SLC35D2,
OGFR, WWP2, CNMD, UBE2C, DNAJB4, ADAMTS8, ADAMTS5, HIBADH, FAF1, POLR3A, PWP1, NUDT6, NUDT5, NUDT3, FSTL1, ADAMTS6, CEP250, AKAP13, RASSF8, POLG2, GPR176, PACSIN2, PXMP4, DDX19B, KLF12,
TFEC, RRAS2, MRAS, COPG1, ZNF652, DLGAP4, AAK1, CHSY1, FNDC3A, PLEKHA6, MLXIP, ZHX2, CARD8, ARSG, SBNO2, RALY, KIFAP3, HABP4, PTGR1, SCMH1, EFR3B, KDM2A, DAAM1, TMCC1, ZNF292,
PDZD2, XPO7, PDXDC1, ZHX3, NCOA6, KDM4C, ERC1, ZNF423, ZC3H13, ARHGAP26, TTLL5, KIF1B, SPART, TNRC6B, TOGARAM1, CLASP2, COLGALT2, PLXND1, KDM6B, MAST2, ZZEF1, NUP205, STAB1, SEPTIN8, PASK,
RGL1, KANK1, ZC3H4, SULF1, PRRC2C, RHOBTB2, EXOC6B, TMEM131L, ASTN2, RPRD2, ZC3H7B, MGA, TASOR, CLUH, FBXW11, SMG6, ANKS1A, SATB2, SYNE1, SMCHD1, DOCK9, OBSL1, ARHGEF12, AHCYL2, MED13L,
ATP13A2, MLYCD, RYBP, SF3B1, DAAM2, MORC3, R3HDM1, SRRM2, DDAH1, PATZ1, CD2AP, MKRN1, SSBP2, RABGAP1, POLA2, KCNE4, MAFF, BRD1, ZNF318, TBC1D22A, SPDEF, ATXN10, ARIH1, NIPBL, COG4,
USP49, PAMR1, THUMPD3, ZNF521, WWTR1, SAMHD1, DNAAF9, KBTBD2, PNKD, KANK2, AAR2, SNED1, MOXD1, UPF2, SETBP1, DNM3, AUTS2, SENP6, GIGYF2, ERC2, CFAP61, CCDC9, TANC2, TRPC4AP, ZBTB20,
MTG2, PHGDH, TIAM2, FBXL5, FBXW8, RGS17, PCOLCE2, MYEOV, SH3YL1, NBEA, CYFIP2, UTP25, PPA2, FOXP1, ST6GALNAC4, ARRDC2, BBC3, PDE7B, DKK3, HSPB7, FILIP1, FAM184B, DENND2A, CPAMD8, AGO2,
GPR78, BBS9, SESN1, ADAMDEC1, RBMS3, TNRC6A, ZNF638, GOLIM4, KCNMB4, HDHD5, DCPS, GIT1, AAMDC, ATAD2, HAPSTR1, LINC00339, DROSHA, ANAPC2, HOOK2, DSE, ANAPC4, OSGIN1, DMGDH, RHOD, LMCD1,
BICRA, CXXC1, EHD4, NOX4, DELEC1, ASAP1, AK3, HDGFL3, PDE11A, MED31, WASHC3, ATL1, MEMO1, MLXIPL, KLHL5, PHF11, MYO15A, IGF2-AS, PHF20, CRIM1, MARCHF2, DNAJC27, ERGIC2, KCNK9, PHF21A,
RSRC1, PRR16, MS4A4A, CRLF3, HEMK1, AMOTL2, SUCO, ANAPC5, YTHDF2, IP6K2, DTL, CXXC5, ZC3HC1, TRMO, VTA1, CYRIB, LSR, SLC25A39, NUB1, SUFU, RAPGEF6, WWOX, SYT17, SIX4, BCL11A,
ADAM22, FGFRL1, SLCO1C1, CYTL1, KCTD5, ATAD2B, XRN1, ANKIB1, CHPF2, SMOX, TMEM106B, MANSC1, GPN2, OTUD4, EPDR1, IL17RD, FAM20A, ZRANB1, TET2, KCTD9, BNC2, DYM, GIPC2, KLHL28, GATAD2A,
BCAS3, SYTL2, ST7L, PLPPR1, BLTP3A, TASOR2, SEMA4C, RASIP1, C2orf42, ZSCAN2, RMND1, PARPBP, BANK1, TAPBPL, SOBP, SLC38A4, WDR70, DMAC2, GPATCH2, ANO1, DYNC2I1, CEP192, ODAD2, SRBD1, FIGN,
CEP55, MSL2, SEC61A2, RMDN3, MAP1S, ZNF532, SBNO1, P3H2, FANCI, MACO1, LRRC20, UQCC1, CCDC25, YY1AP1, VPS53, ACOXL, CCDC91, RNLS, DRAM1, LINC01949, YOD1, STRADB, PARL, SMPD3, SOX6,
TENT5A, CARMIL1, KIF16B, THUMPD1, G2E3, CHD7, DDX27, FRMD4A, CCDC88A, POLR3E, ATF7IP, CHFR, CNDP2, CSGALNACT1, CACNA2D3, ADAP2, HR, PPP2R2D, TEX2, KIZ, SULF2, MYDGF, PDGFC, TEX14, ANKH,
LRRC8A, PARD3, CYP26B1, SLC2A9, JPH1, SLC2A4RG, FMN2, RAD18, CDC42SE1, MAP3K7CL, NCLN, PRTFDC1, OTUD7B, ATXN7L3, PRDM11, POGLUT1, BBX, TULP4, VPS35L, TBX20, KNL1, CAMK1D, ADCK1, SLC44A2, PHTF2,
PELI2, ZMIZ1, ADAMTSL3, SLC45A4, ADGRG6, VANGL2, TTC7A, ERGIC1, SMAGP, SNX14, RCN3, JPH3, SPC25, LRTM1, AS3MT, SLC24A3, NDRG2, BIRC6, TENM2, GATAD2B, PPM1H, SCAF4, SHROOM4, AHRR, ZNF608,
COG6, SRGAP1, TBC1D14, MICAL3, CARNS1, ZNF471, PREX1, HOMEZ, FAM234B, ZFAT, ZSWIM5, PHF12, ZBTB4, FBRSL1, GPAM, CHD8, USP37, DENND1A, KIAA1614, SFMBT2, PCDHB16, ZNF410, PRUNE1, ZNF462, ARHGAP22,
DNASE2B, HIVEP3, EVA1C, PLEKHA1, AFAP1, PAPPA2, CELF6, THADA, PRDM16, NPAS3, LHPP, GOLPH3, SMOC1, SMOC2, TMBIM1, SLC39A8, FN3K, XYLT1, KIF9, NCAPG, STRA6, MLST8, ABCG5, NOC3L, NSD1,
XPO4, HHIP, CDH22, ARAP3, SUSD1, CIAO3, CSMD1, CPEB1, NUCKS1, UNKL, SMURF2, PARP12, GAREM1, CREB3L2, IPPK, MEAF6, ILRUN, FNDC3B, MICAL1, CERK, EPS8L2, LMF1, DEPTOR, VWA1, RFX7,
UBE2Z, WNK2, CAPRIN2, NUP37, TSEN34, MAPKAP1, CENPO, HAUS3, WDR25, TTC13, ARMH3, RNASEH2B, ARSJ, KLF3-AS1, LRRK1, LIN28A, MNMIP1, TEFM, ZFHX4, ACBD4, SPRING1, MOB3B, DNAI4, CATSPERB, CAMKMT,
NHEJ1, ZC3H14, MCMBP, ATAD5, SPEF2, SLC35E1, CPED1, PHC3, WWC2, SEMA6D, TRPM3, CCDC33, TEDC2, CHD9, FHOD3, ACSF2, CEP63, PHAF1, EDEM3, ITPKC, SCUBE1, WDCP, MED28, FER1L4, TET1,
KCNIP4, PBX4, CMIP, TAS1R1, COLEC12, MOB2, C1orf21, TXNDC5, CLPB, APOLD1, LBH, FIP1L1, CAB39L, OR5V1, ADAMTS12, ADAMTS10, OR12D3, SBF2, MXD3, ARHGAP24, NUF2, CCDC3, DYNLRB1, TLN2, CRISPLD2,
TLCD3B, ITCH, RAB34, HMCN1, ADGRV1, DTNBP1, PLEKHN1, ARMC2, ANKRD27, NSRP1, ZRANB3, C4orf17, PCBD2, ACAD11, ARID5B, ANTXR1, LOXL4, CHD6, LRRC8C, TRAF7, RHBDD1, HAGHL, NOA1, PCGF5, ECRG4,
CARD11, MAML2, DOT1L, ZNF333, L3MBTL3, LCOR, ZNF469, TNRC18, AFAP1L2, GLYR1, DPY30, MYPN, HES7, KDM2B, LOXL3, TXNDC17, ATAD1, ZNF341, AOPEP, UTP4, SPRYD3, SNHG7, DISP1, PPP1R16A, SLC35D4,
COL27A1, HELZ2, TANC1, SSH2, SCIN, DNAJC5B, GGACT, NAV1, SLC25A21, LHX4, ZNF628, PAPLN, UBE3D, UNC5A, TICRR, BMF, STARD13, CCDC126, SPOCD1, SPSB3, DHX57, TMEM259, PCED1B, UBXN11, BOC,
CABLES1, RFT1, ARRDC4, SNX29, INTS4, TMEM88, GLYATL1, STRADA, PXYLP1, ADAMTSL1, OLFM2, CADPS2, FOXP2, ARHGAP12, FNIP1, IFT43, SAAL1, GLCCI1, EFHC1, LRRC37B, TMEM200A, KLHL29, CROCCP3, SLC26A7, MALSU1,
NOSTRIN, ARHGAP33, DNAAF10, TOP1MT, TSEN15, SNAP47, AGAP1, FTSJ3, TWIST2, TRIM6, OLFM3, ANAPC16, LARGE2, DNAJC24, NOPCHAP1, SDR9C7, SP7, AEBP2, SPPL3, ANKRD9, TC2N, SLC24A4, NTAN1, SPATA33, ANKS3,
TMEM219, TMEM170A, MSI2, ANKRD13B, WDR81, TTC39C, TIPE1, NDUFA11, FBXO27, AXDND1, PODN, SPATA17, SLX4IP, PIGU, SACK1C, DIS3L2, SPATA3, M1AP, DCBLD2, PDCL2, GRPEL2, TMEM171, SRSF12, ZNF786, CCDC26,
TMEM71, DIPK1B, NEK7, NOL4L, ZSWIM3, ISM1, MIB2, CFL1P1, VTI1A, SPINDOC, SPTY2D1, RFLNA, E2F7, SOCS2-AS1, C12orf60, CEP128, TTC7B, PGPEP1L, DRAIC, NRG4, KCTD19, TEKT5, SSTR5-AS1, IL34, TOM1L2,
DNAH2, SPACA6, ZNF548, HIPK4, KASH5, DPY19L3, GLIS1, RC3H1, DCST1, PDIK1L, CCDC17, GNAS-AS1, COMMD7, MEI1, SATB2-AS1, LINC01102, COMMD1, SLC23A3, LINC00471, CCDC80, CCDC12, PPP4R2, XXYLT1, NEK10, CCDC50,
CMTM8, FGD5, ZNF827, DAB2IP, SLC38A9, CREBRF, CEP120, MBOAT1, AMOTL1, AMZ1, PEBP4, ESCO2, VPS13B, LINC02603, SAXO1, SPAAR, ZNF483, KIAA1958, FAAH2, ALDH1L2, DENND5B, DGKH, ANKFN1, FAM171B, AFG2A,
MIER3, TENT2, OLFML2A, QSOX2, GLIS3, PSORS1C1, PSORS1C2, ADAMTS17, ADAMTS19, CYS1, ZNF367, METTL15, RILPL2, DNAH10, MYRFL, GRAMD2A, UBR1, EME2, ZNF585A, LINC00466, SPRED2, CEP112, CENPX, ZBTB7C, DENND6A,
SMIM14, ADAM32, RPSAP52, OR8J1, ENKUR, PROSER2-AS1, TPCN2, DLEU7, ZNF438, SLC16A9, ZNF485, RASGEF1A, JMJD1C, CCDC162P, BEND6, KIF6, SMIM29, JAZF1, DAGLB, LRWD1, SCUBE3, AFG1L, STXBP4, ZBTB38, MSRB3,
RALGAPA1, ZNRD2-DT, LCORL, PROSER2, CFAP65, CFAP299, COL24A1, LINC01619, TMEM196, STEAP1B, NATD1, CCDC197, WDR72, FRMD3, SGMS1, NALCN, HS6ST3, B4GALNT3, ADGRD1, LINC01579, CASC22, KRT42P, SSC5D, ZNF575, ZNF763,
MIR7-3HG, TTC28-AS1, STPG4, IAH1, CYP1B1-AS1, GPRIN3, FRYL, PPIL6, DCBLD1, PNPLA1, SNHG15, DLX6-AS1, SCARA5, C14orf39, NLRP9, VSIG10L2, ZNF678, SLC35E4, GADL1, LPP-AS2, ARSI, ABCB5, RSPO2, GLDN, STAC2,
XKR7, SH3RF3, NMRAL2P, SOWAHB, HSD17B13, SOX2-OT, CATSPER3, EP400P1, CTU2, SHISAL2A, ZNF713, DPY19L2P2, C6orf58, POLN, ZNF710, EFCAB5, ZSWIM9, ERCC6L2, AGRN, PRSS45P, CATSPER4, H2AC9P, SLC16A12, FIBIN, RTL1,
UBE2Q2P1, TRNP1, DIPK1A, MIR99AHG, MFSD2B, LINC01118, SLC9A4, PLEKHM3, RESP18, LEKR1, BEND4, LIN28B, SAMD5, MYMK, OR51D1, ZNF793, AHCYP2, MIR100HG, LINC00547, LINC02694, LETR1, TOB1-AS1, SOX9-AS1, LRRC52-AS1, MIRLET7BHG,
PAIP2B, CASC15, CRIP3, AZGP1P2, CENPP, HCG18, HCG17, SMCO3, SUZ12P1, LINC02869, THUMPD3-AS1, UQCC5, GUSBP5, ZNRF2P1, STX17-AS1, ZFAS1, TRIM6-TRIM34, PALM2AKAP2, MIR4435-2HG, MIR3936HG, HAS2-AS1, LINC00616, LEF1-AS1, IQANK1, AKAIN1,
MS4A4E, SLC12A2-DT, LINC00607, HHIP-AS1, C4orf51, LINC00598, STMP1, ABCA17P, ZKSCAN8P1, SKOR2, NME1-NME2, MSMP, INS-IGF2, MROH1, NALF1, UQCC6, CROCC2, GASK1A, KLHL2P1, DIRC3, DNAJC27-AS1, FHIP1A, LINC02584, VN2R19P, LIN28B-AS1,
SUMO2P17, WWTR1-AS1, MIR29B2CHG, HPN-AS1, EIF4BP3, RPL3P10, MATN1-AS1, LINC03041, DPY19L1P1, MIR193BHG, LRRC69, FILNC1, LMCD1-AS1, GNG12-AS1, LINC00624, MTND4P12, OTX2-AS1, ZBED6, FCF1P1, LINC00578, LINC02102, STARD4-AS1, APTR, LUCAT1, ARL17B,
LINC00963, SP2-AS1, RNF32-DT, CBR3-AS1, MIR3681HG, C16orf95, MIR497HG, PITRM1-AS1, SPART-AS1, LINC02408, CHASERR, TARID, LINC01605, MICA, LINC01606, GMDS-DT, ABHD14A-ACY1, RNF103-CHMP3, BLOC1S5-TXNDC5, BORCS7-ASMT, BCL2L2-PABPN1, RPS10-NUDT3, CHURC1-FNTB, NPHP3-ACAD11, MICOS10-NBL1,
DNAAF4-CCPG1, MIR4467, CFAP418-AS1, DNM3OS, PCAT1, ZRANB2-DT, RNA5SP126, HLX-AS1, FALEC, STARD13-AS, NALCN-AS1, COMETT, PITX1-AS1, LINC01505, FOXP4-AS1, HELLPAR, BANF1P5, CASC9, SPRY4-AS1, LINC01111, LINC01581, PLCG1-AS1, LINC02240, LINC01923, LINC01524,
LINC02669, PKN2-AS1, LINC01478, LINC01572, PCAT7, LINC02426, LNCAROD, LINC01258, RORA-AS1, CASC18, TSBP1-AS1, CASC20, LINC01876, MEF2C-AS1, LINC02428, KIZ-AS1, LINC02044, ZNF341-AS1, ZBTB20-AS5, MIR6776, LINC01169, LINC01497, LMNB1-DT, LINC01500, LINC02506,
LINC02542, LINC01645, LLPH-DT, CCND2-AS1, LINC01219, SALRNA1, LUNAR1, LINC02210-CRHR1, LINC02754, LINC02732, LINC02456, LINC01937, LINC01997, LINC02160, MIR548A1HG, LINC02571, LINC02742, FLNB-AS1, LINC02267, LINC02057, LINC02144, RNU6ATAC7P, ELN-AS1, DINOL, PDXDC2P,
CDC42-AS1, H2BK1, CEROX1

Disease: Body Height
UMLS: C0005890
